PMC7863452-12920 2021 883 MOESM6 ESM.xls-SRG 13 GE2-HCC Vs 10 GE1-HCC-GENENAME CASZ1
Homo sapiens, Enrichr library Rummagene transcription factors

Study: PMC7863452
Set type: gene sets mined from supplementary tables of open-access papers
Resource: https://rummagene.com/

Genes (166):
ADAMTS2, ANKRD27, ANP32B, ASPM, BARD1, BFSP1, BIRC5, BUB1B, CA2, CCL21, CCNA2, CCNB2, CCNE1, CCT2, CDC25A, CDCA7L, CDKN2A, CENPI, CENPM, CHEK2, CIB2, CLGN, CNOT11, CPXM2, CSE1L,
DPT, E2F1, EMILIN1, ERN2, ESPL1, FAM90A1, FAM90A10, FAM90A12, FAM90A13, FAM90A14, FAM90A15, FAM90A16, FAM90A17, FAM90A18, FAM90A19, FAM90A20, FAM90A22, FAM90A23, FAM90A24, FAM90A26, FAM90A27P, FAM90A2P, FAM90A5, FAM90A7, FAM90A8,
FAM90A9, FANCE, FBLN5, GAS6, GTF2IRD1, GUCY1B1, H1-3, H1-4, H1-5, H2AC12, H2AC18, H2AC19, H2AC4, H2AC7, H2AC8, H2BC11, H2BC13, H2BC18, H2BC5, H3C13, H3C14, H3C15, H3C2, H4C1, H4C11,
H4C12, H4C13, H4C14, H4C15, H4C16, H4C2, H4C3, H4C4, H4C5, H4C6, H4C8, H4C9, HAUS2, HELLS, HGF, HJURP, HOMER2, ILF2, INMT, JPT1, KIF20A, KIF23, KIFC1, LRRN2, MAMSTR,
MAOB, MCM2, MCM5, MCM6, MCM7, MCM8, MKI67, MMD, MTHFR, MYBL2, NCAPD2, NFASC, NONO, NOP56, NPC1, NRN1, OGDHL, OSBPL1A, PA2G4, PAQR4, PCLAF, PCNA, PDE4DIP, PEG10, PRR11,
PTTG1, PTTG2, PTTG3P, RAN, RBMS3, RCAN2, REPS2, RTN3, RUMY1, RUMY2, RUMY3, RUMY4, SGCE, SLC16A3, SLC25A47, SNX30, SORBS2, SQLE, STEAP4, STMN1, SVEP1, TCEA1, TNFRSF11B, TNXA, TNXB,
TOP2A, TPX2, TTK, TUBG1, UBAP2, UBE2C, UGT2B10, UGT2B11, UGT2B15, UGT2B17, UGT2B28, UGT2B4, UGT2B7, VWA8, WDR62, YWHAH
